Organism: Homo sapiens
Source: DisGeNET, all sources
Class: Finding

Score 0.1 to 0.3 (7):
GBA1, KRT14, TERC, TERT, POFUT1, TINF2, PORCN

Disease: Reticular hyperpigmentation
UMLS: C1851972
